Organism: Danio rerio
Source: Alliance of Genome Resources disease annotations
Evidence codes: IEA electronic annotation

Associated genes (25):
- adrb1 (adrenoceptor beta 1): implicated via orthology, IEA based on ADRB1 (Hsa)
- apcs (amyloid P component, serum): marker via orthology, IEA based on CRP (Hsa)
- apoea (apolipoprotein Ea): implicated via orthology, IEA based on APOE (Hsa)
- apoeb (apolipoprotein Eb): implicated via orthology, IEA based on APOE (Hsa)
- bdnf (brain derived neurotrophic factor): marker via orthology, IEA based on BDNF (Hsa)
- cav1 (caveolin 1): implicated via orthology, IEA based on CAV1 (Hsa)
- cav2 (caveolin 2): implicated via orthology, IEA based on CAV2 (Hsa)
- crp3 (C-reactive protein 3): marker via orthology, IEA based on CRP (Hsa)
- crp4 (C-reactive protein 4): marker via orthology, IEA based on CRP (Hsa)
- crp5 (c-reactive protein, pentraxin-related 5): marker via orthology, IEA based on CRP (Hsa)
- crp6 (C-reactive protein 6): marker via orthology, IEA based on CRP (Hsa)
- crp7 (C-reactive protein 7): marker via orthology, IEA based on CRP (Hsa)
- edn1 (endothelin 1): marker via orthology, IEA based on EDN1 (Hsa)
- hspd1 (heat shock protein family D (Hsp60) member 1): implicated via orthology, IEA based on Hspd1 (Rno)
- myoc (myocilin): implicated via orthology, IEA based on MYOC (Hsa)
- optn (optineurin): implicated via orthology, IEA based on Optn (Mmu); IEA based on OPTN (Hsa)
- slc1a1 (solute carrier family 1 member 1): implicated via orthology, IEA based on Slc1a1 (Mmu)
- slc1a3a (solute carrier family 1 member 3a): implicated via orthology, IEA based on Slc1a3 (Mmu)
- slc1a3b (solute carrier family 1 member 3b): implicated via orthology, IEA based on Slc1a3 (Mmu)
- sod1 (superoxide dismutase 1, soluble): marker via orthology, IEA based on SOD1 (Hsa) | implicated via orthology, IEA based on Sod1 (Mmu)
- tbk1 (TANK-binding kinase 1): implicated via orthology, IEA based on TBK1 (Hsa)
- tlr4ba (toll-like receptor 4b, duplicate a): implicated via orthology, IEA based on TLR4 (Hsa)
- tnfa (tumor necrosis factor a (TNF superfamily, member 2)): implicated via orthology, IEA based on TNF (Hsa)
- tnfb (tumor necrosis factor b (TNF superfamily, member 2)): implicated via orthology, IEA based on TNF (Hsa)
- tp53 (tumor protein p53): implicated via orthology, IEA based on TP53 (Hsa)

Disease: low tension glaucoma
An open-angle glaucoma characterized by increased intrinsic resistance to aqueous outflow without known secondary causes, an anatomically narrow anterior chamber angle, or elevated intraocular pressure compared to the average population. Normal tension glaucoma has symptom progressive decreased vision and progressive loss of peripheral vision.
Identifier: DOID:13544
Synonyms: low tension glaucomas
Parent terms: is a open-angle glaucoma; is a optic nerve disease
